Lung_Wang04_25genes
Homo sapiens, GeneSigDB

Table III. Description of Downregulated Genes in TF Downregulated LOX-L Cells Downregulated genes  > 3-fold  p < 0.001

Tissue: Lung
Study organism: Human
Platform: Custom cDNA Array
Source paper: PMID 15386437, table31

Genes (25):
- AHCYL1 (adenosylhomocysteinase like 1)
- CDC42EP3 (CDC42 effector protein 3)
- CDKN3 (cyclin dependent kinase inhibitor 3)
- CDR2 (cerebellar degeneration related protein 2)
- COX17 (cytochrome c oxidase copper chaperone COX17)
- CTNNA1 (catenin alpha 1)
- DYNLL1 (dynein light chain LC8-type 1)
- EBPL (EBP like)
- EIF1 (eukaryotic translation initiation factor 1)
- JUN (Jun proto-oncogene, AP-1 transcription factor subunit)
- LSM3 (LSM3 homolog, U6 small nuclear RNA and mRNA degradation associated)
- MALSU1 (mitochondrial assembly of ribosomal large subunit 1)
- MLF2 (myeloid leukemia factor 2)
- MRPL35 (mitochondrial ribosomal protein L35)
- NDUFB4 (NADH:ubiquinone oxidoreductase subunit B4)
- NLGN2 (neuroligin 2)
- NUTF2 (nuclear transport factor 2)
- PLAUR (plasminogen activator, urokinase receptor)
- POLR2C (RNA polymerase II subunit C)
- REN (renin)
- RHOG (ras homolog family member G)
- RXYLT1 (ribitol xylosyltransferase 1)
- SNX14 (sorting nexin 14)
- SSR3 (signal sequence receptor subunit 3)
- ZNF845 (zinc finger protein 845)
